Transcription factor: HIF1A (hypoxia inducible factor 1 subunit alpha)
Species: Homo sapiens
Database: DoRothEA
Confidence scale: A (highest, curated) to E (lowest, predicted from motifs or co-expression)

Confidence A, negative mode of regulation (1):
CCND1

Confidence A, positive mode of regulation (147):
ABCA1, ABCB1, ABCG2, ADAM17, ADIPOQ, ADM, ADORA2B, AGT, ALAS2, ALDOA, ANGPT2, ANKRD37, APH1A, APLN, AQP1, AURKA, BAX, BCL2L1, BHLHE40, BHLHE41, BIRC5, BNIP3, BNIP3L, CA9, CCL2,
CCN2, CD36, CDH13, CDKN1A, CDKN1B, CEACAM5, CITED2, COX4I1, COX4I2, CP, CXCL12, CXCR4, CYGB, DDIT4, E2F3, EDN1, EDNRB, EGLN1, EGLN3, ENG, ENO1, ENO2, EPO, ERCC6, ERRFI1,
ETS1, FAM162A, FECH, FGF2, FHL1, FLT1, FOXM1, FURIN, GAPDH, GBE1, GCK, GFPT1, GPX3, GRIN1, GYS1, HEY1, HK1, HK2, HMGCR, HMOX1, HSP90B1, HSPA1B, ID2, IGFBP1, IL1B,
IL20, ILK, ITGB1, ITGB2, KDM3A, KDM4B, KITLG, KLK3, LDHA, LEP, LGALS1, LOX, MCL1, MET, MIF, MMP14, MUC1, MUC5AC, NAMPT, NOS2, NOS3, NPM1, NPPB, NR3C1, NR4A1,
NR4A3, NT5E, NTN1, NTRK1, PDK3, PFKFB3, PFKFB4, PFKL, PFKP, PGAM1, PGK1, PKM, PLA2G4A, PLAUR, PMAIP1, POLI, PPIA, PPP1R10, PPP1R3C, PPP5C, PTGS2, RNF7, RORA, SERPINE1, SLC11A1,
SLC16A4, SLC2A1, SOCS1, SPHK1, STC2, TERT, TF, TFF3, TFRC, TGFB3, TIMP1, TLR2, TLR4, TLR6, TP53, TUBB3, TWIST1, VEGFA, VEGFB, VEGFD, VHL, ZNF217
